PMC6450463-Table 1.DOCX-0-Up-regulated Genes 3
Homo sapiens, Enrichr library Rummagene signatures

Study: PMC6450463
Set type: gene sets mined from supplementary tables of open-access papers
Resource: https://rummagene.com/

Labelled up (46):
APBA1 ATP7A BCAT1 BOC C1R CASP3 CASP7 CBL CHURC1-FNTB CUTA DEF6 DHX58 DNMT1 DUT FABP4 FNTB GATM GPX3 IFIH1 ISG20 LRP1 LY96 NAGK NAMPT NCF2
NUDT5 OAS1 OLR1 PAM PDE7A PDXK PPM1K PTGR3 RAB30 RCOR1 RGS10 RHOB RHOQ RRAGD RUFY3 SCP2 STAP1 SYK TIMP2 UBE2S VDR
